# CRY1 (cryptochrome circadian regulator 1) (part 2 of 2)

Organism: Homo sapiens
Source: TFLink, small- and large-scale evidence

Targets, continued:
MFAP4, MFGE8, MFNG, MFSD11, MFSD12, MFSD2A, MFSD2B, MGAT1, MGAT2, MGAT3, MGAT5, MGLL, MGRN1, MICAL2, MICAL3, MICALL2, MICOS13, MIDEAS, MIEF1, MIER2, MIER3, MIGA2, MIIP, MILR1, MIMS1,
MINDY4, MINDY4B, MINK1, MIOS, MIP, MIR9-1HG, MIS12, MIS18BP1, MIX23, MKKS, MLEC, MLF2, MLKL, MLLT11, MLLT6, MLPH, MLST8, MLX, MLXIP, MMACHC, MMP11, MMP14, MMP16, MMRN2, MMUT,
MN1, MNT, MOB2, MOB3A, MON1B, MORN2, MORN3, MOV10, MOV10L1, MPC1L, MPC2, MPHOSPH10, MPHOSPH9, MPI, MPO, MPP2, MPP4, MPPED2, MPRIP, MRGBP, MRM1, MRM2, MRM3, MRNIP, MROH1,
MROH2A, MROH5, MROH6, MROH7, MRPL12, MRPL21, MRPL27, MRPL38, MRPL40, MRPS27, MRPS31, MRPS34, MRPS35, MRS2, MRTFB, MRTO4, MSC, MSI2, MST1R, MT-ND4, MT-ND5, MT-ND6, MTA1, MTCH1, MTCH2,
MTCL1, MTCL2, MTERF3, MTHFD1L, MTHFR, MTIF2, MTMR11, MTMR14, MTMR4, MTPAP, MTRFR, MTRNR2L1, MTSS1, MUC17, MUC2, MUC4, MUC6, MUCL3, MUS81, MUTYH, MVB12A, MVB12B, MVK, MVP, MXD1,
MXD4, MXI1, MXRA7, MYC, MYCBP, MYG1, MYH11, MYH7, MYH7B, MYH9, MYL12B, MYL2, MYL5, MYL9, MYLK, MYLK3, MYO15A, MYO15B, MYO18A, MYO18B, MYO19, MYO1B, MYO1D, MYO1F, MYO3A,
MYO5B, MYO7B, MYO9A, MYO9B, MYOZ3, MYRF, MYT1, MYT1L, MYZAP, MZB1, N4BP2, NAA40, NABP1, NACA2, NACAD, NADSYN1, NAGK, NAGLU, NALF1, NAP1L5, NAPA, NASP, NAT10, NAT14, NAV1,
NBEAL2, NCEH1, NCK1, NCK2, NCKIPSD, NCLN, NCOR2, NCS1, NDRG1, NDRG2, NDRG4, NDUFA3, NDUFA7, NDUFB8, NDUFV1, NECAB2, NECAP1, NECTIN2, NECTIN4, NEIL1, NELFA, NELFCD, NELFE, NEU4, NEURL1,
NEURL3, NEURL4, NFAT5, NFATC3, NFE2L3, NFIX, NFKB2, NFKBIE, NFX1, NFYC, NGEF, NGFR, NHLRC1, NIBAN2, NIM1K, NIN, NINJ2, NKAIN1, NKAPL, NKIRAS1, NKX3-1, NLGN1, NLK, NLRC4, NLRC5,
NLRP2, NLRP3, NME1, NME8, NMRAL1, NMT1, NMUR1, NOD1, NOD2, NOL11, NOL12, NOL8, NOP2, NOP56, NOSIP, NOTCH3, NOX4, NOX5, NOXO1, NPAS2, NPAS3, NPC2, NPEPL1, NPFFR1, NPHP4,
NPHS1, NPR1, NPR3, NPTN, NR1I2, NR2C2, NR2F2, NR3C1, NR6A1, NRBP2, NRIP2, NRN1L, NRP1, NRXN2, NRXN3, NSD1, NSD2, NSMCE1, NSMCE2, NSMF, NT5C1B, NT5C3A, NT5C3B, NT5DC2, NT5DC4,
NTHL1, NTM, NTMT1, NTN5, NTNG2, NTSR1, NUCLEOLIN, NUDC, NUDCD1, NUDCD3, NUDT1, NUDT21, NUDT5, NUFIP2, NUMA1, NUMBL, NUP133, NUP188, NUP210, NUP214, NUP43, NUPR2, NWD2, NXPH3, NXPH4,
NYAP1, OAZ2, OBSCN, OBSCN-AS1, OBSL1, OCIAD1, OCLN, ODAD3, ODF1, OGFOD1, OGFOD3, OLFM1, OLFM2, OLFML3, ONECUT1, OPALIN, OPCML, OPLAH, OPN1SW, OPN4, OR1K1, OR2M4, OR2T11, OR2W3, OR4D1,
OR4E2, OR52K2, OR6J1, ORC6, ORMDL1, ORMDL3, OSBP2, OSBPL10, OSBPL2, OSBPL7, OSCAR, OSGIN1, OSM, OTOF, OVGP1, OXCT1, OXR1, P2RX4, P2RX6, P2RY6, P3H3, P3H4, P4HA2, P4HTM, PAAT,
PABPC5, PABPN1L, PACC1, PACS1, PACSIN2, PACSIN3, PAK6, PALD1, PALS1, PAM16, PAN2, PANK4, PANX2, PAPLN, PAQR4, PAQR7, PARD3B, PARL, PARP10, PARP14, PARVB, PASK, PATZ1, PAX2, PAX8,
PBLD, PBX2, PC, PCARE, PCCB, PCDH1, PCDH15, PCDHGA1, PCED1A, PCF11, PCGF1, PCID2, PCIF1, PCK1, PCLAF, PCLO, PCMT1, PCMTD1, PCMTD2, PCNA, PCNT, PCSK6, PCTP, PCYT1A, PCYT2,
PDCD11, PDCD7, PDE1B, PDE2A, PDE4C, PDE4D, PDE6B, PDE7A, PDE7B, PDGFA, PDGFRB, PDHA2, PDHB, PDHX, PDIA5, PDLIM1, PDLIM2, PDLIM4, PDP1, PDXDC1, PDXK, PDYN, PDZD8, PDZK1IP1, PEAR1,
PECAM1, PEG10, PELI3, PELP1, PEMT, PEPD, PER1, PER2, PER3, PEX11B, PEX16, PEX5, PEX5L, PFKFB2, PFKFB3, PFKFB4, PFKL, PFN2, PGAP2, PGAP3, PGAP6, PGBD2, PGC, PGD, PGF,
PGGHG, PGLYRP2, PGLYRP4, PGP, PGPEP1, PGRMC2, PGS1, PHB2, PHF1, PHF12, PHF19, PHF21B, PHF8, PHGDH, PHKA2, PHKG1, PHLDA2, PHLDB1, PHLDB2, PHPT1, PHYHIP, PHYHIPL, PHYKPL, PI4KA, PICK1,
PIEZO1, PIGH, PIGL, PIGS, PIGW, PIK3R1, PIK3R2, PIK3R5, PIM3, PINX1, PIP4P1, PIP5K1C, PISD, PITPNA, PITPNB, PITPNM1, PITPNM2, PIWIL3, PJA1, PKD1, PKD1L1, PKD2, PKIG, PKM, PKMYT1,
PKNOX1, PKNOX2, PKP1, PKP4, PLA2G6, PLAAT5, PLAT, PLB1, PLCB2, PLCD3, PLCG1, PLD3, PLD4, PLD6, PLEC, PLEK, PLEK2, PLEKHA2, PLEKHA5, PLEKHA7, PLEKHB1, PLEKHF1, PLEKHG3, PLEKHG4B, PLEKHH1,
PLEKHN1, PLK2, PLK3, PLK5, PLOD3, PLPBP, PLPP4, PLPPR5, PLVAP, PLXDC1, PLXNA2, PLXNA3, PLXNB1, PLXND1, PMF1, PMS2, PNCK, PNKP, PNLIPRP1, PNMA2, PNMA8C, PNO1, PNP, PNPLA6, PNPLA8,
PNPO, PNPT1, PODN, PODNL1, PODXL, POFUT1, POFUT2, POGZ, POLA2, POLD1, POLD2, POLD4, POLE, POLG, POLR1A, POLR1E, POLR2A, POLR2D, POLR2G, POLR2H, POLR3E, POLR3G, POM121, POM121L12, POMGNT1,
POMT2, POP4, POR, PORCN, POTEH, POU2AF1, POU4F3, POU6F1, PPA2, PPARGC1B, PPCDC, PPCS, PPFIA1, PPFIA3, PPFIBP2, PPIH, PPIL2, PPM1D, PPM1F, PPM1J, PPM1M, PPM1N, PPP1R13L, PPP1R16A, PPP1R1B,
PPP1R21, PPP1R27, PPP1R3C, PPP1R3E, PPP1R7, PPP1R9B, PPP2R1A, PPP2R1B, PPP2R2B, PPP2R2C, PPP2R3B, PPP2R3C, PPP2R5B, PPP2R5E, PPP4R1, PPP5C, PPP6R1, PPP6R3, PPRC1, PRAF2, PRCD, PRDM11, PRDM4, PRDX3, PRDX4,
PREPL, PRIMA1, PRKAB1, PRKAG2, PRKAR1B, PRKAR2B, PRKCE, PRKCH, PRKCSH, PRKD3, PRLH, PRMT1, PRMT2IP, PRMT5, PROCR, PROKR1, PROM2, PRORP, PROSER2, PROSER3, PROX1, PRPF19, PRPF39, PRPSAP1, PRR11,
PRR14, PRR16, PRR3, PRR5, PRR7, PRRC2B, PRRG2, PRSS1, PRSS27, PRSS36, PRSS53, PRSS8, PRXL2C, PSCA, PSD4, PSG11, PSMA5, PSMA7, PSMB10, PSMC2, PSMC5, PSMD3, PSMD9, PSME1, PSORS1C2,
PSRC1, PSTK, PSTPIP1, PTDSS1, PTDSS2, PTEN, PTGDR, PTGES, PTGES3L, PTGR2, PTH1R, PTK2B, PTMA, PTP4A3, PTPN12, PTPRE, PTPRF, PTPRJ, PTPRN, PTPRU, PTPRZ1, PUF60, PUM2, PURA, PXDN,
PXMP2, PXN, PXYLP1, PYCARD, PYCR1, PYCR2, PYCR3, PYDC1, PYGM, PYROXD2, PYY, QARS1, QNG1, QRFP, QRFPR, QSER1, QTGAL, QTRT1, R3HCC1, R3HDML, RAB10, RAB11FIP3, RAB18, RAB22A, RAB26,
RAB30, RAB36, RAB37, RAB3IL1, RAB40B, RAB5B, RAB6B, RAB7B, RAB8B, RABGAP1L, RABGEF1, RABGGTA, RABL3, RABL6, RAC1, RAD17, RAD51, RAD51AP1, RAD54L2, RAD9A, RAI1, RAI14, RALB, RALGDS, RALY,
RALYL, RAMP3, RANBP17, RAP1GAP2, RAPGEF3, RAPGEF5, RAPGEFL1, RARA, RARB, RARG, RASA1, RASA3, RASGEF1A, RASGEF1C, RASGRF1, RASGRF2, RASGRP1, RASGRP2, RASSF4, RASSF5, RASSF7, RBBP7, RBBP8, RBFOX1, RBFOX3,
RBM12, RBM17, RBM19, RBM23, RBM24, RBM44, RBM4B, RBPJ, RBPMS, RBX1, RCC1, RCC1L, RCCD1, RCHY1, RCL1, RCN2, RD3, RDH11, RDH12, RDH13, RECQL4, RECQL5, REG1B, REG3G, RELL1,
RELL2, RELT, REST, RET, RETREG2, RETREG3, RETSAT, REXO1, RFC5, RFNG, RFPL2, RFPL3, RFWD3, RGL4, RGMA, RGR, RGS11, RGS12, RGS6, RHBDF2, RHOA, RHOD, RHOG, RHOJ, RHOT2,
RICTOR, RIMBP2, RIMS4, RIN2, RING1, RINL, RIPOR1, RIPOR3, RMC1, RMDN1, RNASE13, RNASET2, RND1, RNF10, RNF123, RNF130, RNF149, RNF157, RNF166, RNF213, RNF220, RNF223, RNF31, RNF40, RNF43,
RNFT2, RNMT, RNPEP, RNPEPL1, RNPS1, ROBO1, ROM1, ROR2, RORC, RPA1, RPA3, RPAP1, RPF2, RPH3AL, RPL13A, RPL15, RPL36, RPL7A, RPL7L1, RPL8, RPS13, RPS19BP1, RPS2, RPS29, RPS6KA1,
RPS6KA4, RPS6KB2, RPS6KL1, RPS8, RPUSD4, RRAD, RRAS2, RRM2, RRM2B, RRP1, RRP8, RSKR, RSPH14, RTEL1, RTKN, RTL10, RTN1, RTN2, RTN4R, RTP3, RUBCN, RUFY2, RUNDC3A, RUNDC3B, RUNX1,
RUNX1T1, RUSC2, RUVBL1, RUVBL2, RXRA, RYR1, S100A4, S100A5, S100PBP, S1PR4, SACK1A, SACK1C, SACK1H, SAFB, SAFB2, SAG, SAMD11, SAMD12, SAMD15, SAMD4A, SAMM50, SAP30BP, SAPCD1, SAR1B, SARDH,
SARS1, SARS2, SART3, SASH3, SATB1, SAXO4, SBF1, SBK1, SBNO2, SCAPER, SCARB1, SCARF2, SCG5, SCLY, SCMH1, SCN4A, SCN5A, SCN8A, SCNN1B, SCRIB, SCRN2, SCUBE2, SCYL1, SDC3, SDCCAG8,
SDF4, SDHA, SDHD, SDK1, SDK2, SDR9C7, SDSL, SEC14L1, SEC14L4, SEC14L5, SEC14L6, SEC16A, SEC23IP, SEC31B, SEC61A2, SEC61G, SECTM1, SEH1L, SEL1L2, SELENBP1, SELENON, SELENOW, SEMA3B, SEMA4A, SEMA4B,
SEMA4C, SEMA4D, SEMA4G, SEMA5B, SEMA6A, SEMA7A, SENP1, SENP8, SEPTIN10, SEPTIN11, SEPTIN2, SEPTIN5, SEPTIN7, SEPTIN8, SEPTIN9, SERF2, SERPINA10, SERPINE1, SERPING1, SERTAD3, SETD2, SETD5, SETD6, SEZ6, SEZ6L,
SEZ6L2, SFMBT2, SFSWAP, SFTA2, SFTPC, SGCA, SGCE, SGIP1, SGSH, SGSM1, SGSM3, SGTA, SH2D3C, SH2D6, SH3BP1, SH3BP2, SH3TC1, SH3YL1, SHANK1, SHANK2, SHARPIN, SHC1, SHLD2, SHROOM1, SIGLEC1,
SIGMAR1, SIK2, SIN3A, SIPA1, SIPA1L3, SIRPB1, SIRPD, SIRT2, SIRT6, SIRT7, SIX3, SIX4, SKAP2, SLA, SLC10A5, SLC11A1, SLC11A2, SLC12A4, SLC12A5, SLC12A7, SLC12A8, SLC12A9, SLC13A2, SLC13A3, SLC13A4,
SLC13A5, SLC15A3, SLC15A4, SLC16A3, SLC16A7, SLC16A8, SLC17A7, SLC17A9, SLC19A1, SLC1A6, SLC20A1, SLC20A2, SLC22A13, SLC22A2, SLC22A31, SLC22A7, SLC22A8, SLC25A1, SLC25A10, SLC25A13, SLC25A16, SLC25A2, SLC25A25, SLC25A39, SLC25A48,
SLC25A51, SLC26A1, SLC26A10P, SLC26A11, SLC26A6, SLC29A3, SLC29A4, SLC2A1, SLC2A10, SLC2A11, SLC2A4RG, SLC30A10, SLC30A3, SLC33A2, SLC35A5, SLC35B2, SLC35C1, SLC35D4, SLC35F2, SLC35F4, SLC36A1, SLC38A10, SLC38A5, SLC38A7, SLC38A8,
SLC39A1, SLC39A4, SLC39A5, SLC3A2, SLC41A3, SLC44A1, SLC44A2, SLC45A4, SLC47A1, SLC48A1, SLC49A3, SLC4A1, SLC4A2, SLC4A5, SLC52A2, SLC5A10, SLC5A7, SLC66A1LP, SLC67A2, SLC6A11, SLC6A6, SLC75A1, SLC7A8, SLC8A3, SLC8B1,
SLC9A1, SLC9B2, SLC9D1, SLCO4A1, SLCO5A1, SLCO6A1, SLIT1, SLIT2, SLK, SLURP1, SLX4IP, SMAD3, SMAD6, SMAP2, SMARCA1, SMARCA4, SMARCB1, SMARCC2, SMARCD1, SMARCD2, SMC3, SMC4, SMC6, SMCO4, SMG6,
SMG7, SMIM12, SMIM14, SMIM5, SMIM7, SMOC1, SMPD3, SMTN, SMTNL1, SMTNL2, SMUG1, SNAP29, SNAPC5, SNF8, SNORC, SNPH, SNRNP70, SNRPN, SNURF, SNX1, SNX12, SNX13, SNX15, SNX16, SNX29,
SNX30, SNX33, SNX8, SOCS3, SOCS4, SON, SORBS2, SORBS3, SORCS1, SORD, SOX10, SOX12, SOX5, SOX7, SP110, SP140, SP7, SP8, SPACA3, SPACDR, SPAG16, SPATA20, SPATA31F1, SPATA31G1, SPATA7,
SPECC1, SPECC1L, SPEG, SPG21, SPG7, SPHK1, SPIDR, SPINT1, SPINT2, SPIRE1, SPIRE2, SPMIP1, SPMIP6, SPMIP8, SPN, SPNS1, SPNS2, SPOCD1, SPOCK1, SPOCK2, SPON2, SPOUT1, SPPL2B, SPRED2, SPSB1,
SPSB3, SPTAN1, SPTB, SPTBN2, SPTBN4, SQLE, SQSTM1, SRCIN1, SREBF1, SREBF2, SRFBP1, SRGAP1, SRGAP3, SRMS, SRPK2, SRPRB, SRRM2, SRRT, SRSF1, SRSF2, SRSF5, SS18L1, SSBP2, SSBP3, SSBP4,
SSH3, SSNA1, SSR2, SSR4, SSTR2, ST3GAL1, ST3GAL2, ST3GAL3, ST3GAL4, ST3GAL5, ST3GAL6, ST6GALNAC4, ST8SIA1, STAG1, STAG3, STARD4, STARD5, STAT1, STAT5B, STAT6, STAU2, STC2, STIMATE-MUSTN1, STK4, STK40,
STMN1, STON2, STPG3, STRADA, STRN4, STUB1, STX16, STX16-NPEPL1, STX18, STX1A, STX3, STX5, STX6, STXBP2, SUCLA2, SUGP2, SULF1, SUN1, SUN2, SUN3, SUOX, SUPT5H, SUPT6H, SURF6, SUSD2,
SUV39H1, SUV39H2, SYBU, SYN1, SYN3, SYNC, SYNGR2, SYNGR3, SYNJ1, SYT16, SYT17, SYT5, SYT6, SYT8, SYTL1, SYVN1, SZT2, TAC4, TACR1, TAF10, TAF1C, TAF4, TAF9, TAFA2, TAFAZZIN,
TAGLN2, TAGLN3, TAL1, TANGO2, TAOK1, TAPBPL, TARDBP, TARS2, TARS3, TAS1R1, TAS1R3, TBC1D1, TBC1D10A, TBC1D10C, TBC1D14, TBC1D17, TBC1D24, TBC1D28, TBC1D2B, TBC1D9B, TBCB, TBCC, TBCCD1, TBCD, TBCEL,
TBL3, TBPL2, TBX1, TBX4, TCEA2, TCERG1, TCF12, TCF23, TCF25, TCF3, TCF7, TCFL5, TCP11L2, TCTN3, TECPR1, TECR, TEDC1, TEDC2, TEF, TELO2, TENM4, TEP1, TEPSIN, TERB1, TERT,
TESMIN, TEX29, TEX51, TEX55, TF, TFAP2A, TFAP4, TFDP1, TFEB, TFIP11, TFRC, TG, TGFA, TGFB1, TGFB2, TGFBRAP1, TGIF1, TGM2, THAP5, THAP6, THBS2, THBS3, THBS4, THEM5, THNSL1,
THOC5, THPO, THRA, THSD7A, THSD7B, TIA1, TIE1, TIFA, TIMM17A, TIMM29, TIMM44, TIPARP, TK2, TKFC, TKT, TLDC2, TLE2, TLE3, TLE6, TLL2, TLN1, TLR5, TM4SF1, TM4SF5, TM7SF2,
TMBIM6, TMC6, TMC8, TMEFF2, TMEM101, TMEM106B, TMEM11, TMEM114, TMEM116, TMEM125, TMEM132E, TMEM134, TMEM145, TMEM14A, TMEM168, TMEM175, TMEM178A, TMEM179, TMEM182, TMEM184A, TMEM184B, TMEM196, TMEM204, TMEM213, TMEM214,
TMEM222, TMEM223, TMEM234, TMEM248, TMEM25, TMEM250, TMEM253, TMEM255B, TMEM259, TMEM26, TMEM39A, TMEM40, TMEM41A, TMEM45A, TMEM53, TMEM63A, TMEM63B, TMEM67, TMEM86A, TMEM87B, TMEM91, TMEM92, TMEM94, TMEM97, TMPRSS3,
TMPRSS4, TMPRSS5, TMPRSS6, TNFAIP1, TNFAIP2, TNFRSF14, TNFRSF25, TNFSF12, TNFSF14, TNFSF8, TNIP1, TNK2, TNNI3, TNNT2, TNPO2, TNRC18, TNRC6A, TNRC6B, TNRC6C, TNS1, TNS2, TNS3, TOB1, TOB2, TOGARAM1,
TOGARAM2, TOLLIP, TOM1, TOMM5, TONSL, TOP1MT, TOP2A, TOR1A, TOR2A, TOR3A, TOX2, TP53I13, TP53INP2, TP73, TPM2, TPRA1, TPRG1, TPST2, TRAF2, TRAF3, TRAJ49, TRAJ50, TRAK1, TRAP1, TRAPPC10,
TRAPPC12, TRAPPC14, TRAPPC5, TRAPPC6A, TRAPPC9, TRBV5-3, TRBV7-2, TREML1, TREX1, TRGV9, TRIAP1, TRIB1, TRIB3, TRIM10, TRIM11, TRIM14, TRIM32, TRIM46, TRIM47, TRIM54, TRIM55, TRIM9, TRIOBP, TRIP4, TRMT1,
TRMT2A, TRMU, TRPC6, TRPM2, TRPM4, TRPT1, TRPV1, TRPV5, TRRAP, TSC1, TSC2, TSC22D2, TSC22D4, TSEN2, TSEN54, TSFM, TSHZ2, TSN, TSNARE1, TSNAXIP1, TSPAN1, TSPAN11, TSPAN15, TSPAN17, TSPAN4,
TSPAN9, TSPEAR, TSPO, TSPOAP1, TSPYL2, TSTD1, TTC12, TTC17, TTC19, TTC38, TTC7A, TTC9, TTI1, TTI2, TTLL1, TTLL3, TTLL6, TTLL9, TTN, TTYH1, TTYH3, TUBA1C, TUBB3, TUBD1, TUBG1,
TUBGCP3, TUBGCP5, TUBGCP6, TUT1, TUT4, TXNDC16, TXNIP, TXNRD2, TXNRD3, TYMS, UACA, UAP1, UBA1, UBA7, UBALD1, UBAP2, UBAP2L, UBE2E2, UBE2F, UBE2I, UBE2O, UBE2Q1, UBE2QL1, UBE2V1, UBIAD1,
UBL4A, UBP1, UBR5, UBTD1, UBTF, UBXN6, UCK1, UCK2, UCMA, UGT1A1, UGT3A2, UHMK1, ULK1, ULK3, ULK4, UMODL1, UNC119, UNC13B, UNC13D, UNC5A, UNKL, UPB1, UPRT, UQCRC1, URB2,
UROC1, UROS, USF2, USH1C, USP13, USP20, USP21, USP32, USP34, USP35, USP36, USP41P, USP42, USP53, USPL1, UVSSA, UXS1, VAC14, VANGL1, VANGL2, VARS1, VASH1, VASP, VDAC2, VDAC3,
VDR, VEPH1, VIL1, VILL, VIM, VIPR1, VMP1, VOPP1, VPS16, VPS26A, VPS28, VPS33B, VPS41, VPS4A, VPS52, VPS54, VPS8, VSIG10, VSIR, VSTM2A, VSX2, VTI1B, VWA5B2, VWA7, VWCE,
WARS1, WAS, WASHC2C, WASHC5, WBP2, WDCP, WDFY4, WDHD1, WDR25, WDR27, WDR33, WDR43, WDR45B, WDR54, WDR90, WDR97, WDTC1, WFDC8, WFS1, WIPI2, WNK2, WNK4, WNT1, WNT10A, WNT10B,
WNT11, WNT2B, WNT4, WNT5A, WNT5B, WNT7B, WSCD1, WT1, WWC1, WWP1, WWP2, XG, XKR8, XPNPEP1, XRCC5, XRCC6, XRN2, XRRA1, XXYLT1, XYLB, YAE1, YAF2, YARS1, YBX3, YEATS2,
YIF1A, YIF1B, YIPF2, YIPF3, YIPF6, YPEL4, YTHDF1, YWHAQ, ZAP70, ZAR1L, ZBP1, ZBTB1, ZBTB16, ZBTB32, ZBTB38, ZBTB47, ZC2HC1A, ZC3H12D, ZC3H14, ZC3H18, ZC3H7A, ZCCHC14, ZCCHC7, ZDHHC11B, ZDHHC15,
ZDHHC23, ZDHHC3, ZDHHC4, ZDHHC8, ZFAND2A, ZFAT, ZFHX4, ZFP30, ZFP36L1, ZFP69B, ZFYVE1, ZFYVE19, ZFYVE21, ZG16, ZGLP1, ZHX3, ZIC1, ZIC4, ZKSCAN8, ZMAT2, ZMAT3, ZMIZ2, ZMYM6, ZMYND12, ZMYND8,
ZNF12, ZNF124, ZNF146, ZNF195, ZNF205, ZNF225, ZNF236, ZNF239, ZNF248, ZNF250, ZNF251, ZNF260, ZNF267, ZNF274, ZNF276, ZNF280B, ZNF292, ZNF316, ZNF331, ZNF33B, ZNF34, ZNF384, ZNF391, ZNF395, ZNF404,
ZNF423, ZNF500, ZNF516, ZNF558, ZNF565, ZNF573, ZNF574, ZNF585B, ZNF620, ZNF623, ZNF639, ZNF648, ZNF653, ZNF667, ZNF672, ZNF687, ZNF689, ZNF691, ZNF692, ZNF696, ZNF704, ZNF707, ZNF710, ZNF736, ZNF74,
ZNF75A, ZNF76, ZNF790, ZNF791, ZNF814, ZNF835, ZNF839, ZNF853, ZNF860, ZNHIT3, ZNRD2, ZNRF3, ZRANB3, ZSCAN22, ZSCAN31, ZSWIM7, ZSWIM8, ZWINT, ZYX, ZZEF1
